# Tulp4

Organism: Mus musculus
Source: miEAA, NPInter mature

microRNAs (10):
- mmu-miR-154-5p
- mmu-miR-381-3p
- mmu-miR-532-5p
- mmu-miR-377-3p
- mmu-miR-487b-3p
- mmu-miR-5127
- mmu-miR-539-3p
- mmu-miR-204-5p
- mmu-miR-6240
- mmu-miR-211-5p
